# PD179199

Organism: Homo sapiens
Source: Probes & Drugs

Targets (4):
- CA1 (carbonic anhydrase 1): biochemical pActivity 5.46
- CA12 (carbonic anhydrase 12): biochemical pActivity 7.54
- CA2 (carbonic anhydrase 2): biochemical pActivity 7.11
- CA9 (carbonic anhydrase 9): biochemical pActivity 8.15
